Organism: Macaca mulatta
Source: Gene Ontology annotations
Aspect: cellular component
Evidence codes: IEA electronic annotation

Genes annotated directly (1):
- XPO5 (exportin 5): part of, IEA

GO term: RNA nuclear export complex
A complex which usually consists of three components, e.g. in Xenopus and yeast, the export receptor CRM1 (also known as exportin 1), the Ran protein and any RNA with a nuclear export sequence (NES). The complex acts to export RNA molecules with a NES from the nucleus through a nuclear pore.
Identifier: GO:0042565
Parent terms: is a nucleocytoplasmic transport complex
